# plastoglobule

Organism: Homo sapiens
Source: Harmonizome dataset COMPARTMENTS Text-mining Protein Localization Evidence Scores
Set type: cellular component
Association: protein-cellular component associations from automated text-mining of biomedical literature
Measurement: association by text-mining

A lipoprotein particle present in chloroplasts. They are rich in non-polar lipids (triglycerides, esters) as well as in prenylquinones, plastoquinone and tocopherols. Plastoglobules are often associated with thylakoid membranes, suggesting an exchange of lipids with thylakoids. (Gene Ontology, GO_0010287)

Genes (32):
DET1, CSAD, BLVRB, PGLS, OR10A4, FBN1, PCSK7, NDC1, SCX, CLPS, RNH1, DGAT1, KLHL27, RPIA, PNPT1, CLPP, DDB1, CRYZ, GSR, SPX, COL18A1, GPX5, GPX4, DDX19B, GPX1,
SDHAF2, FTL, FTH1, BCHE, SMAD4, CAT, DECR1
